Curated Gene Ontology annotations of one organism
Evidence codes: ISS sequence or structural similarity

plastid (cellular component, GO:0009536)
- matK (Maturase K): located in, ISS PMID:10588717

Organism: Oryza latifolia
